Disease: Experimental Radiation Injuries
Species: Rattus norvegicus
Database: Rat Genome Database disease ontology annotations
Description: Experimentally produced harmful effects of ionizing or non-ionizing RADIATION in CHORDATA animals.
Identifier: DOID:9000855
Synonyms: Experimental Radiation Injury
Parent terms: is a Radiation Injuries; is a Animal Disease Models
Evidence codes: IDA direct assay; IEP expression pattern; IMP mutant phenotype; ISO sequence orthology

Genes annotated directly (28):
- Il10 (interleukin 10): IEP PMID:23968122 | treatment, IDA PMID:23788042
- Ptgs2 (prostaglandin-endoperoxide synthase 2): IEP PMID:17699727
- Sod2 (superoxide dismutase 2): ISO from CTD PMID:11121210
- Pcna (proliferating cell nuclear antigen): ISO from CTD PMID:21931560
- Eng (endoglin): IEP PMID:22151990; ISO PMID:23022174
- Hif1a (hypoxia inducible factor 1 subunit alpha): IEP PMID:15161688; ISO from CTD PMID:23065176
- Casp9 (caspase 9): treatment, IEP PMID:24939579
- Igf2 (insulin-like growth factor 2): IEP PMID:11213353
- Casp3 (caspase 3): treatment, IEP PMID:24939579
- Mir122 (microRNA 122): ISO from CTD PMID:32422326
- Agtr1a (angiotensin II receptor, type 1a): IMP PMID:14982483
- Casp8 (caspase 8): treatment, IEP PMID:24939579
- Nos1 (nitric oxide synthase 1): ISO from CTD PMID:20726721
- Fas (Fas cell surface death receptor): IEP PMID:9927315
- Aif1 (allograft inflammatory factor 1): IEP PMID:19070908
- Lcn2 (lipocalin 2): IEP PMID:23331620
- Il18 (interleukin 18): ISO from CTD PMID:11121210
- Ptgs1 (prostaglandin-endoperoxide synthase 1): IEP PMID:17699727
- Agtr2 (angiotensin II receptor, type 2): IMP PMID:14982483
- Sod1 (superoxide dismutase 1): ISO from CTD PMID:22247605
- Pecam1 (platelet and endothelial cell adhesion molecule 1): IEP PMID:22227376
- Hmox1 (heme oxygenase 1): treatment, IMP PMID:22247972
- Mapk1 (mitogen activated protein kinase 1): ISO from CTD PMID:22247605
- Tnf (tumor necrosis factor): ISO from CTD PMID:11121210
- Mapk3 (mitogen activated protein kinase 3): ISO from CTD PMID:22247605
- Ifng (interferon gamma): ISO from CTD PMID:11121210
- Ccn2 (cellular communication network factor 2): IEP PMID:19080126
- Il1b (interleukin 1 beta): ISO from CTD PMID:11121210
